# Chondrodysplasia

Organism: Homo sapiens
Source: Enrichr library DisGeNET
Set type: genes associated with a disease
Resource: https://www.disgenet.org

Genes (44):
AMACR, BMPR1B, BPNT2, CDKN1A, CHST3, COL10A1, COL11A1, COL11A2, COL2A1, COL9A1, COL9A2, COL9A3, COMP, CRELD2, DYM, EVC2, FGFR3, GDF5, GPC3, HAPLN1, HDAC6, HHAT, HSPG2, LEMD3, MATN1,
MATN3, MIR433, NPPC, PTH, PTH1R, PTHLH, RMRP, SCN8A, SLC26A2, SLC26A3, SLC26A4, SLC26A5, SOAT1, SOX9, STAT1, STAT5A, STAT5B, SULF1, TLX1NB
